mitotic sister chromatid separation
Drosophila melanogaster, Gene Ontology annotations

The process in which sister chromatids are physically detached from each other during mitosis.

Identifier: GO:0051306
Synonyms: mitotic sister chromatid resolution; sister chromatid separation during mitosis
Parent terms: is a chromosome separation; is a mitotic cell cycle process; part of mitotic sister chromatid segregation
Aspect: biological process
Evidence codes: IBA biological aspect of ancestor; IDA direct assay; IMP mutant phenotype

Genes annotated directly (5):
- pim (pimples): involved in, IMP PMID:12724352; IMP PMID:15671062
- Cap-H2 (Chromosome associated protein H2): involved in, IBA
- gammaTub23C (gamma-Tubulin at 23C): involved in, IDA PMID:15479719
- thr (three rows): involved in, IMP PMID:15671062
- barr (barren): involved in, IMP PMID:8978614
